# MTF1 (metal regulatory transcription factor 1)

Organism: Homo sapiens
Source: ChEA3 tissue library, urinary
Content: genes co-expressed with the factor in samples of this tissue

Co-expressed genes (300):
RUBCN, ATXN7, HIVEP1, SERTAD2, GSK3B, ERN1, PHF12, RC3H1, KPNA4, NONOP2, CBL, TNIP3, DAPP1, ASXL2, USF3, YWHAQP6, RFFL, MXD1, RP11-397P13.6, PRDM2, NCOA6, RP11-470B22.1, PRG4, OTUD4, DUSP11,
AC092580.2, BCL2L11, HUS1, FTH1P4, MPZL3, ETV3, CTD-2010I16.1, SSH2, MASP2, DENND2C, RRAGC, KCNA3, CLIP1, IL10, PRDM1, ATP5MFP6, HMGN1P10, CLOCK, RP11-792A8.3, MRPL53P1, IL1RN, HIVEP2, LYST, CXCR6, GATAD2B,
NECTIN4-AS1, RPS12P27, CMA1, RASSF5, AL353662.1, CCL22, TXK, RPL36AP15, EP300, SUMO4, ELK4, NOCT, LRRFIP1, CD28, RP11-10L12.2, C9orf153, RHOH, FTLP6, OR5B21, HIPK1, ELF1, SLC12A6, RBBP5, CPA3, SLAMF1,
NFKB1, SEC24B, TMPPE, GPR171, RP11-288H12.3, AL365202.1, RP11-456P18.2, KLF3, AQP9, PRRC2C, ATP2A2, GPR75, ZCCHC2, MSL2, ANKRD44, CTD-2017C7.3, CDC73, CXCR2, POLHP1, CD96, SP140L, PUS10, CTD-2370N5.3, GLRA1, AAK1,
RPS3P2, SFMBT1, IL1B, SLAIN2, NLRC4, KMT2A, HNRNPA3P5, CCR5, OR7E115P, TRBV29OR9-2, KLF3P1, TRAF6, ARGFXP2, FNIP1, PAPOLG, EBLN2, PUM2, SH2D1B, TENT4A, ZNF654, ZNF746, MMP19, AC010733.5, KDM7A, SYNRG,
RP11-597D13.7, ASH1L, TRAT1, GID4, RP11-479I16.2, ZBED6, PDE4B, RP11-548H18.2, AGFG1, STRN, QRSL1P3, SMG7, RP11-170L3.4, RP11-635N19.2, IKZF3, FBXO40, MTCO3P23, RAB22A, MEDAG, FHIP1A, IL18RAP, IL12RB2, CD160, RP11-526D8.11, DTHD1,
ZNF852, LIN54, TET3, RPS26P21, HK2, INO80D, LARP4B, PDHA1P1, RP11-71H17.1, RP11-571F15.2, RP11-392A14.9, ZNF800, ZC3H12D, KLHL20, TPM3P1, XRN1, MAP3K9, MFSD6, SETD2, OTUD7B, UBR4, ZNF619, P2RY10, RAB7A, LIPN,
KICS2, MTRNR2L7, AC004824.1, AC004824.2, ITGAX, EMSY, ARHGAP25, NDE1, KDM3A, SLC25A39P1, IRF2, MTCO1P11, LRRC8C, EDEM1, DDX50P1, DNAJB7, ARMC8, B3GALNT2, ETV6, STK4, MAP3K2, ZBTB43, PTGS2, RP5-1198O20.5, SLC10A7,
RP11-224O19.4, PRDM10, GPR157, SNIP1, RP11-56B16.1, OR1J1, ATP5MGL, RP5-864K19.6, UHMK1, ARSG, FEM1C, RP11-43D4.2, PTAFR, IKZF1, NKX3-1, RP11-411G7.2, SDR42E1P5, RP1-21O18.3, CTC-287O8.1, TMEM41A, LAX1, RP11-667K14.8, RPS7P7, LINC00933, PLAUR,
TAB2, TCP11L2, KANSL1, RASAL2, PEX13, LCP2, CTD-2262B20.1, ASS1P12, AL049794.1, PSME4, AC131263.1, HNRNPA3P13, CARD6, GPR68, KMT2E, PRKCH, AC090154.1, PAICSP1, LRRFIP2, RP11-767L7.1, FBXW4P1, RP5-1042K10.12, ADGRE2, SAMD8, RP11-343C2.10,
GCNT7, DDI2, VCPIP1, ELL2, GUSBP5, KLHL6, AC002400.1, RFX7, SETD5, SLMAP, BEST1, CCDC17, PTPRC, HTR3B, OSTCP8, LYN, CRLF2, RPL7P14, GPRC5A, MTRNR2L5, GPR84, RP13-1056D16.2, SDCBPP1, CRLF3, IL2RG,
CRYZP1, AC005086.2, KPNA1, ELMO1, MARK2P8, ZMYM6, TNRC6B, KAT6A, EIF4EP1, FCMR, BORCS5, RP11-17P16.2, NIPBL, ABCA1, PSMD8P1, IGHVII-28-2, RP11-402J7.2, SATB1, IL2RA, MTND5P2, CLASP1, AC005086.1, RP2, CDCA4P1, CYCSP4
